OXTR
Homo sapiens, miEAA, miRTarBase mature

microRNAs (6):
- hsa-miR-1-3p
- hsa-miR-21-5p
- hsa-miR-451a
- hsa-miR-574-5p
- hsa-miR-6818-5p
- hsa-miR-6867-5p
